# cytosol (part 1 of 4)

Organism: Homo sapiens
Source: Gene Ontology annotations
Aspect: cellular component
Evidence codes: EXP inferred from experiment; HDA high-throughput direct assay; IBA biological aspect of ancestor; IC inferred by curator; IDA direct assay; IEA electronic annotation; IGI genetic interaction; IMP mutant phenotype; IPI physical interaction; ISS sequence or structural similarity; NAS non-traceable author statement; TAS traceable author statement

The part of the cytoplasm that does not contain organelles but which does contain other particulate matter, such as protein complexes.

Genes annotated directly (1049):
- CAD: is active in, IBA | located in, IDA; IDA PMID:15890648; TAS
- SMAD3: located in, IGI with FERMT2 (part of kidney epithelial cell) PMID:23723426; TAS
- DUOX2 (dual oxidase 2): located in, IDA PMID:19339556
- YAP1: located in, IDA; IDA PMID:30865227; TAS; IEA
- GOLPH3: is active in, IBA | located in, IDA PMID:16263763
- PSMC1: located in, IDA; NAS PMID:12032076; TAS
- PDCD10: located in, IDA PMID:17360971; IDA PMID:20489202
- TBC1D17: is active in, IBA | located in, IDA PMID:17562788
- RAB3IP: is active in, IBA | located in, IDA; IDA PMID:12007189; TAS; IEA
- USP9X: is active in, IDA PMID:22371489; IBA | located in, IDA; IDA (part of brain; part of epithelial cell) PMID:18410486; TAS; IEA
- BLOC1S1: located in, IDA PMID:22309213; IEA
- CHKA: is active in, IDA PMID:19915674; IDA PMID:34077757 | located in, TAS; IEA
- PSMD3: located in, IDA; NAS PMID:12032076; TAS
- MAPK1: is active in, IDA PMID:22451653 | located in, IDA; TAS PMID:19565474; TAS; IEA
- CRK: is active in, IDA PMID:11870224 | located in, TAS; IEA
- CSDE1: located in, IDA; IDA PMID:11051545
- ARF4: located in, IDA PMID:12446727; TAS
- DNAJB6: located in, IDA; IDA PMID:21231916; TAS
- BAG4: is active in, IBA | located in, IDA PMID:21712384; TAS
- UBQLN4: is active in, IBA | located in, IDA PMID:29666234; ISS; IEA
- DIXDC1: is active in, IBA; IEA | located in, IDA; IDA PMID:19375513
- PAXBP1: located in, HDA PMID:16780588
- HSD17B14: is active in, IBA | located in, IDA PMID:17067289; TAS
- ARHGEF10: located in, NAS PMID:16896804; TAS
- PACRG: is active in, IBA | located in, IDA PMID:14532270; IEA
- ARMH3: is active in, IBA | located in, IDA PMID:31519766
- NUCB2: located in, TAS PMID:7811391
- PSMC4: located in, IDA; NAS PMID:12032076; TAS
- NRP1 (neuropilin 1): located in, IDA PMID:21245381
- CLOCK: located in, IDA PMID:28985504; TAS; IEA
- ARHGAP26: located in, IDA PMID:32344433; TAS; IEA
- SMN1: located in, IDA; IDA PMID:18984161; TAS
- USP19: is active in, IBA | located in, IDA PMID:24356957; TAS
- RERG: located in, IDA; IDA PMID:11533059
- PAIP1: located in, IDA; IDA PMID:11051545; TAS
- ALDOB (aldolase, fructose-bisphosphate B): is active in, IBA; IEA | located in, IDA PMID:35122041; TAS; IEA
- PDPN: located in, IDA PMID:24275092; IEA
- KPNA5: located in, IDA; NAS PMID:20818336; TAS
- TP53INP2 (tumor protein p53 inducible nuclear protein 2): located in, IDA PMID:22470510; IEA
- ZNFX1: is active in, IDA PMID:39333773 | located in, IEA
- ILDR1: located in, IDA PMID:15381095; IEA
- SULT2A1: located in, IDA; IDA PMID:2268288; TAS
- HMBS: is active in, ISS; IEA | located in, TAS; IEA
- EEA1: located in, IDA PMID:7768953
- HSPA6: is active in, IBA | located in, IDA PMID:21231916
- AFG2A: located in, IDA PMID:29343804
- NOD2: is active in, IDA PMID:19701189; IBA | located in, IDA; IDA PMID:14570728; IDA PMID:15998797; IDA PMID:31649195; 1 more
- COPB1: located in, IDA; TAS PMID:1840503; TAS
- ANKRA2: located in, IDA PMID:11095640
- FXN: located in, IDA; IDA PMID:17468497; IEA
- SNRPD1: located in, IDA PMID:18984161; TAS; IEA
- ZNRF1: located in, IDA PMID:22797923; TAS
- SIRT5: is active in, IBA | located in, IDA PMID:23806337; IEA
- IFI16: colocalizes with, IPI with PYDC5 PMID:24531343 | is active in, IBA | located in, IDA; TAS
- HIKESHI: is active in, IBA | located in, IDA PMID:22541429; TAS; IEA
- ISCU: located in, IDA; IDA PMID:16527810; TAS
- NLRP3: is active in, IDA PMID:11786556 | located in, TAS; IEA
- NT5C2: is active in, IDA PMID:21873433; IBA; IEA | located in, IDA PMID:21873433; TAS; IEA | part of, IDA PMID:9371705
- SNUPN: located in, IDA; NAS PMID:9670026; TAS
- IARS1: located in, IDA; IDA PMID:19289464; TAS; IEA
- S100A16: located in, IDA; IDA PMID:17030513
- TRUB1: located in, IDA PMID:28073919; IEA
- SFN: is active in, IDA PMID:37797010 | located in, IDA; IDA PMID:31906564; TAS
- RELA: located in, IDA; IDA PMID:21474709; IDA (part of aortic endothelial cell) PMID:25327529; TAS; 1 more
- CIDEB: located in, IDA PMID:12429024
- CDK4: located in, IDA; IDA PMID:18827403; TAS
- CCNA1: located in, TAS PMID:9041194; TAS
- AOX1: located in, IDA; IDA PMID:20444863; IDA PMID:23857892; TAS
- PLSCR3: located in, IDA PMID:12649167
- BLID: located in, IMP PMID:15069058
- AMBRA1: located in, IDA (part of midbrain; part of neuron) PMID:21753002; TAS; IEA
- TEX264: located in, IDA PMID:32152270; IEA
- MGRN1: is active in, IDA PMID:19737927 | located in, IEA
- SNRPD3: located in, IDA; IDA PMID:18984161; TAS; IEA
- DNLZ: is active in, IDA PMID:33857516
- AFTPH: located in, IDA; IDA PMID:15758025
- CASP8: located in, IDA PMID:17167422; TAS; IEA
- PAFAH1B1: located in, TAS; ISS PMID:8028668
- SOCS3: is active in, TAS | located in, TAS
- TIAM1: is active in, IBA | located in, IDA (part of dopaminergic neuron) PMID:23109420; TAS
- ACOT1: located in, IDA PMID:16940157; TAS; IEA
- CLU: located in, IDA; IDA PMID:22689054; IEA
- Homo sapiens (human) novel transcript, sense intronic to HMGA2: is active in, IDA PMID:39307047
- DMTN: located in, IDA PMID:23060452; TAS; IEA
- PGAM1: is active in, IBA; IEA | located in, IDA PMID:12189148; TAS
- DNAJB4: is active in, IBA | located in, IDA; IDA PMID:21231916
- SHARPIN: located in, IDA; IDA PMID:20179993; TAS; IEA
- RIOK1: is active in, IBA | located in, IDA; IDA PMID:21081503; TAS; IEA
- NCALD: located in, NAS PMID:11964161; TAS
- EPRS1: is active in, IDA PMID:3290852 | located in, IDA; IDA PMID:19289464; TAS; IEA
- DNAJA3: located in, IMP PMID:16531398; IEA
- DGKB: located in, IDA PMID:11719522
- DGKD: located in, IDA; IDA PMID:12084710
- SNX33: located in, IDA PMID:18353773; IDA PMID:18419754; IEA
- CTNNB1 (catenin beta 1): located in, IDA PMID:10980594; IDA PMID:19187541; TAS; IEA | part of, IDA (part of endothelial cell) PMID:20123964
- ARHGEF10L: is active in, IBA | located in, IDA PMID:16112081; TAS
- DNAJC2 (DnaJ heat shock protein family (Hsp40) member C2): is active in, IBA | located in, IDA; IDA PMID:16002468; IDA PMID:21179169; TAS; 1 more
- MTOR: is active in, IDA PMID:30956113 | located in, IDA; TAS; IEA
- ADK: is active in, IDA PMID:8577746; IBA | located in, IDA; TAS; IEA
- PTK2: located in, IDA; IDA PMID:15855171; TAS
- PSMD7: located in, NAS PMID:12032076; TAS
- NWD1: located in, IDA; IDA PMID:24681825; IEA
- SNRPF: located in, IDA PMID:18984161; TAS; IEA
- NLRP6: is active in, IDA PMID:31932628; IDA PMID:34678144 | located in, IEA
- PEX1 (peroxisomal biogenesis factor 1): is active in, IBA | located in, IDA PMID:16854980; TAS; IEA
- PCP4: located in, HDA PMID:16780588
- SIAH2: located in, IDA PMID:21586138; TAS
- BID: is active in, IBA | located in, IDA; TAS PMID:8918887; TAS; IEA
- CREB3: located in, IDA; IMP PMID:15001559
- GAPVD1: is active in, IBA | located in, IDA PMID:16410077; TAS; IEA
- NLRP1: is active in, IDA PMID:17164409; IDA PMID:22665479 | located in, IDA; TAS; IEA
- VHL: located in, IDA; TAS PMID:7604013; TAS
- S100A9: located in, IDA; TAS PMID:22489132; TAS
- PPM1D: located in, IDA PMID:28343630; IEA
- CPNE1: located in, IDA (part of neutrophil) PMID:12949241; IDA PMID:18212740
- CLEC16A (C-type lectin domain containing 16A): located in, IDA PMID:28223137
- RALGDS: located in, IDA (part of intestinal epithelial cell) PMID:22797597; TAS
- BIRC5: located in, IDA PMID:12773388; IDA PMID:18591255; TAS
- UROC1: located in, IDA PMID:19304569; TAS
- WWC2: located in, IDA PMID:24682284; IEA
- MYO5A (myosin VA): located in, IDA PMID:24006491; TAS
- LAMTOR5: located in, IDA; IDA PMID:12773388; IEA
- SERPINB8: located in, IDA; IDA PMID:8530382
- RAB40B: located in, IDA PMID:33999101; IEA
- RBM8A: located in, NAS PMID:21289489; TAS
- OSBPL2: is active in, IBA | located in, IDA PMID:30581148; TAS; IEA
- PRMT7: located in, IDA PMID:15494416; IEA
- HSP90B1: located in, IDA PMID:9596688
- TP53INP1: located in, IDA; IDA PMID:22470510; IEA
- RGS3: located in, TAS PMID:9858594
- CCND2: located in, IDA PMID:18827403; TAS
- SACK1G: is active in, IBA | located in, IDA; IDA PMID:24554596; IEA
- BRAT1: is active in, IDA PMID:39032490
- MAP2K2: located in, IDA; TAS PMID:19565474; TAS
- TGM2: located in, IDA PMID:24349085; IDA PMID:9575137; IEA
- BAIAP3: located in, IDA PMID:12498718; IDA PMID:28626000; IEA
- TALDO1: is active in, IEA | located in, IDA PMID:18498245; TAS
- ACOT6: located in, IDA PMID:16940157
- PLCE1: located in, IDA; IDA PMID:11022048; IEA
- UBE2G2: is active in, IBA | located in, HDA PMID:16780588; TAS; IEA
- SERF1A: located in, IMP PMID:31034892; IEA
- MYH9: located in, IDA PMID:14508515; TAS
- RABGAP1: located in, IDA; TAS PMID:10202141; IDA PMID:17562788; TAS; 1 more
- SMG6: located in, IDA; IDA PMID:19060897; TAS; IEA
- CABP4: located in, IDA PMID:19338761
- ARHGAP10 (Rho GTPase activating protein 10): is active in, IBA | located in, IDA PMID:32344433; TAS; IEA
- UCHL5: located in, IDA; IDA PMID:18922472; TAS
- YWHAG: located in, IDA; IDA PMID:22532927; IDA PMID:31906564; TAS; 1 more
- BBOX1: is active in, ISS; IBA; IEA | located in, TAS
- PMAIP1: located in, IDA PMID:15705586; IDA PMID:21145489; TAS
- RIMOC1: located in, IDA; IDA PMID:34432599; IEA
- KPNA2: located in, IDA; NAS PMID:7627554; TAS
- JADE1: located in, IDA (exists during mitotic M phase) PMID:24739512; IDA (exists during mitotic prophase; exists during mitotic anaphase; exists during mitotic metaphase) PMID:24739512
- CHAF1B: colocalizes with, HDA PMID:16780588
- TPH1: is active in, ISS | located in, TAS
- HLCS: located in, HDA PMID:16780588; IDA PMID:9630604; TAS
- CGAS: is active in, IDA PMID:32912999; IDA PMID:35438208; TAS PMID:37403426; IDA PMID:38421872; 1 more | located in, IDA; IDA PMID:23258413; IDA PMID:29937271; IDA PMID:30356214; 6 more
- BAIAP2: located in, IDA; IDA PMID:19366662; TAS
- NAA80: located in, IDA PMID:29581253; IEA
- UBAP1: located in, IDA; IDA PMID:21757351; IEA
- DNAJB2: is active in, IBA | located in, IDA PMID:21231916
- SPSB1: located in, IDA PMID:21199876; TAS; IEA
- NT5C3A: is active in, IDA PMID:11795870 | located in, TAS
- COMT: is active in, IEA | located in, IDA PMID:11559542; TAS
- CITED1: located in, IDA; IDA PMID:16864582; IEA
- LDLRAP1 (low density lipoprotein receptor adaptor protein 1): located in, IDA PMID:12451172
- MICAL1: located in, IDA; IDA PMID:32344433; TAS
- EXOSC7: located in, IDA PMID:20531386; TAS
- PSMF1: located in, IDA; IDA PMID:18495667; TAS
- EXOSC10: located in, IDA; IDA PMID:20531386
- ABHD14B: located in, IDA; IDA PMID:14672934; TAS
- PSMB5: is active in, IBA | located in, NAS PMID:12032076; TAS
- DNAJA4: is active in, IBA | located in, IDA PMID:21231916; TAS
- AIMP1: located in, IDA; IDA PMID:19289464; TAS; IEA
- AIF1: located in, IDA PMID:22116621
- S100A13: located in, IDA; IDA PMID:12746488
- AIFM2 (AIF family member 2, ferroptosis suppressor): located in, IDA; IDA PMID:11980907
- CARNMT1: is active in, IBA | located in, IDA PMID:26001783; IDA PMID:40473212; TAS; IEA
- PSME3 (proteasome activator subunit 3): located in, NAS PMID:12032076; TAS
- MMADHC: is active in, IDA PMID:23270877 | located in, IDA PMID:23270877; TAS
- GID8: is active in, IBA | located in, IDA PMID:24143168; TAS
- LARS1 (leucyl-tRNA synthetase 1): located in, IDA PMID:19289464; TAS
- OSBPL7 (oxysterol binding protein like 7): is active in, IBA | located in, IDA; IDA PMID:14593528; TAS; IEA
- BCL2L11: located in, IDA PMID:21671007; TAS
- BCL2L14: located in, IDA; IDA PMID:11054413; TAS; IEA
- IRAK4: located in, IDA; NAS PMID:36865541; TAS
- DPYSL2: is active in, IBA | located in, IDA; IDA PMID:20801876; TAS; IEA
- GGCT (gamma-glutamylcyclotransferase): located in, IDA PMID:16765912; TAS
- EXOSC9 (exosome component 9): located in, IDA PMID:20531386; TAS
- CTSH: located in, IDA (part of heart; part of kidney; part of musculoskeletal system) PMID:9050938
- ASS1: is active in, IBA | located in, IDA; IDA PMID:28985504; TAS; IEA
- GRB7: located in, IDA; IDA PMID:10893408; IDA PMID:12021278; TAS
- DPYD: is active in, IBA | located in, IDA PMID:1512248; TAS; IEA
- PUS10: is active in, IMP PMID:33023933
- GRB2: located in, IDA; TAS PMID:14722116; TAS; IEA
- ALOX5: is active in, IEA | located in, IDA PMID:19233132; TAS; IEA
- PSAT1: is active in, IEA | located in, IDA; TAS; IEA
- NUBP1: is active in, IBA | located in, IDA; IDA PMID:18573874
- SPINK5: located in, IDA PMID:15680911
- NAPRT: is active in, IBA; IEA | located in, IDA; IDA PMID:17604275; TAS; IEA
- GOLGA3: located in, IDA PMID:14522980
- NQO1: is active in, IBA | located in, IDA; IDA PMID:10945627; TAS; IEA
- EPHX2: is active in, NAS PMID:24681163 | located in, IDA; IDA (part of hepatocyte; part of metanephric proximal tubule; part of intestinal epithelial cell; part of epithelial cell of prostatic duct; part of lymphoid tissue) PMID:16314446; IDA PMID:18513744; IDA (part of liver) PMID:8342951; 1 more
- MUC13: located in, IMP (part of goblet cell; part of gastrointestinal system epithelium) PMID:11278439
- ECSCR: is active in, IBA | located in, IDA PMID:19416853
- GAPDH: is active in, IBA | located in, IDA; IDA PMID:24101517; TAS; ISS; 1 more | part of, IDA PMID:28404743
- DNAJB5: is active in, IBA | located in, IDA PMID:21231916; IEA
- YTHDF2: located in, IDA; IDA PMID:26458103; IEA
- SPHK2: located in, IDA PMID:10751414; TAS; IEA
- WNK1: is active in, IDA PMID:17190791; IBA | located in, IDA; ISS (part of brain; part of lens fiber)
- LATS2 (large tumor suppressor kinase 2): located in, IDA PMID:30865227; TAS
- DCTPP1 (dCTP pyrophosphatase 1): is active in, IBA | located in, IDA; IDA PMID:24467396; ISS; IEA
- STAC (SH3 and cysteine rich domain): located in, NAS PMID:8954993; IEA
- CIT: located in, IDA PMID:30865227; TAS
- FKBP1A: located in, IDA; IDA PMID:1701173; TAS; IEA
- TRAF2: is active in, IC PMID:40097387 | located in, IDA; TAS; IEA
- WDR77: located in, IDA; IDA PMID:18984161; IDA PMID:21081503; TAS
- CADPS: located in, TAS PMID:1516133
- RGS1: located in, IDA PMID:10480894; IEA
- SNX17: located in, IDA; IDA PMID:16712798
- HTRA2: located in, IDA (existence overlaps programmed cell death) PMID:11583623; IDA PMID:11602612; IDA (existence overlaps apoptotic process) PMID:11604410; IDA PMID:24798695
- NCF2: located in, IDA; IDA PMID:8280052; TAS
- S100A12: located in, TAS PMID:18443896; TAS PMID:7626002
- PPIA: located in, HDA PMID:16780588; TAS
- CYB5R3: located in, IDA PMID:9639531
- PSMD4: located in, NAS PMID:12032076; TAS
- WWOX: located in, IDA; IDA PMID:19366691; TAS
- LARP4: is active in, IBA | located in, IDA; IDA PMID:21098120; IEA
- DNM1L: located in, IDA; IMP PMID:11514614; IDA PMID:22265414; IDA PMID:23921378; 3 more
- SULT2B1: located in, IDA; IDA PMID:28575648; TAS; IEA
- ELP6: located in, IDA PMID:22645656
- CPTP (ceramide-1-phosphate transfer protein): is active in, EXP PMID:23863933; IBA | located in, IDA; TAS; IEA
- CYLD: is active in, IBA | located in, IDA PMID:18313383; TAS
- NLRC5: is active in, IBA | located in, IDA; IDA PMID:20639463; TAS; IEA
- LTN1: is active in, IBA | located in, IDA; IDA PMID:25578875; IDA PMID:28757607; TAS; 1 more
- SERPINB9: located in, IDA; IDA (part of mesothelial cell; part of endothelial cell) PMID:11485349
- CBR3: located in, IDA; IDA PMID:18493841; TAS
- PPIP5K1: is active in, IBA | located in, IDA; IDA PMID:17690096; IDA PMID:17702752; TAS; 1 more
- CHMP5: located in, IDA; IDA PMID:15644320; TAS; IEA
- VAMP8: located in, IDA PMID:22589474
- FAHD1: located in, IDA PMID:21878618; IEA
- TRMT10A: is active in, IBA | located in, IDA PMID:23042678
- WIPI2: located in, IDA PMID:20505359; TAS
- LANCL2: located in, IDA; IDA PMID:12566319
- PFDN4: located in, NAS PMID:9630229
- TRMT10B: located in, IDA PMID:23042678
- MAP3K7CL: located in, HDA PMID:16780588
- UBL4A: located in, IDA; IDA PMID:20676083; IDA PMID:23246001; NAS PMID:25535373; 1 more
- ARFGEF2: located in, IDA PMID:12571360
- DCAF12: is active in, IDA (part of spermatocyte) PMID:34065512
- TPRKB: is active in, IBA | located in, IDA; IDA PMID:12659830; IEA
- PSMA4: is active in, IBA | located in, IDA; NAS PMID:12032076; TAS
- FOXO1: located in, IDA; TAS; ISS PMID:22510882
- OSBPL5: is active in, IBA | located in, NAS PMID:10588946; TAS
- FNIP1: located in, IDA PMID:24081491; IDA PMID:29848618; IEA
- DAO: located in, IDA PMID:18544534; IDA PMID:31799256; TAS; IEA
- SIRT2: located in, IDA; IDA PMID:24681946; TAS
- ERAP1: located in, NAS PMID:10220586
- RRM2B (ribonucleotide reductase regulatory TP53 inducible subunit M2B): is active in, IBA | located in, IDA; IDA PMID:18997010; TAS
- VPS36 (vacuolar protein sorting 36 homolog): located in, IDA PMID:17010938; TAS
- PLA2G4B: is active in, IBA | located in, IDA PMID:10358058; IDA PMID:16617059; TAS; IEA
- KPNA1: is active in, IDA PMID:7892216 | located in, IDA; NAS PMID:7892216; TAS
- PSMC2: located in, IDA; NAS PMID:12032076; TAS
- NUDT10: is active in, IDA PMID:12121577 | located in, TAS
- HAGH: located in, IDA PMID:15117945; TAS
- FOXO4 (forkhead box O4): located in, IDA; IDA PMID:16272144; TAS PMID:22972301; TAS
- ZFYVE28: located in, IDA PMID:19460345; IEA
- OGA: located in, IDA; IDA PMID:11148210
- YWHAB (tyrosine 3-monooxygenase/tryptophan 5-monooxygenase activation protein beta): located in, IDA; IDA PMID:31906564; TAS
- SPRY1: is active in, IBA | located in, TAS; ISS (part of mesothelial cell; part of epicardium of ventricle); IEA
- PSMA3: located in, NAS PMID:12032076; TAS; IEA
- CYTH3: located in, IDA; IDA PMID:9742223; TAS; IEA
- SNX15: is active in, IBA | located in, IDA; NAS PMID:11085978
- IRGM: located in, IDA PMID:25891078
- OSBPL3 (oxysterol binding protein like 3): is active in, IBA | located in, IDA; IDA PMID:14593528; TAS; IEA
- EXOSC8 (exosome component 8): located in, IDA; IDA PMID:20531386; TAS
- PRDM11: located in, IDA (part of lymph node) PMID:25499759
- TFEB: located in, IDA; IDA PMID:21617040; IDA PMID:22576015; IDA PMID:23401004; 5 more
- PSMC3: located in, NAS PMID:12032076; TAS
- FASN (fatty acid synthase): located in, IDA; IDA PMID:37308485; TAS
- FXR1: located in, IDA; IDA PMID:30770808; IEA
- G3BP1: is active in, IBA | located in, IDA; IDA PMID:20180778; TAS; IEA
- PYCR3: located in, IDA; IDA PMID:23024808; TAS
- ACLY: is active in, IBA; IEA | located in, IDA; IDA PMID:9116495; TAS; IEA
- PSME1: located in, NAS PMID:12032076; TAS
- AIMP2: located in, IDA PMID:19289464; TAS; IEA
- DELE1: is active in, IDA PMID:32132706; IDA PMID:32132707 | located in, IDA PMID:32132706; IDA PMID:32132707; TAS; IEA
- NQO2: is active in, IBA | located in, IDA; IDA PMID:10945627; TAS
- DDX56: located in, IDA PMID:33109765
- DVL1: is active in, IBA; IEA | located in, TAS; IEA
- RIC8B: is active in, IBA | located in, IDA; IDA PMID:12652642
- MVK: is active in, IBA; IEA | located in, IDA; IDA (part of skin fibroblast) PMID:14730012; TAS
- RBPMS: located in, IDA; IDA PMID:24860013
- TTC5: located in, IDA PMID:31727855; ISS; IEA
- BLVRB (biliverdin reductase B): located in, IDA; IDA PMID:7929092; TAS
- INMT: is active in, IBA | located in, IDA PMID:10552930; IEA
- EXOSC6: located in, IDA PMID:20531386; TAS
- ALOX15: is active in, IBA | located in, IDA PMID:17052953; IDA PMID:21831839; TAS; ISS; 1 more
- SEC23A: located in, IDA; IDA PMID:8898360; TAS; IEA
- MBIP (MAP3K12 binding inhibitory protein 1): is active in, IBA | located in, IDA; IDA PMID:26705305
- ULK1: is active in, IBA | located in, IDA PMID:11146101; TAS; IEA
- CRPPA: is active in, IBA | located in, IDA PMID:26687144; TAS; IEA
- PRRC2B: is active in, IBA | located in, IDA PMID:37125639; IDA PMID:41385325
- GABARAPL2: located in, TAS; ISS PMID:11414770
- GPX2 (glutathione peroxidase 2): located in, IDA; IDA PMID:8428933; TAS; IEA
- BAX: located in, IDA PMID:11912183; IDA PMID:12925958; IDA PMID:15102863; IDA PMID:15705586; 4 more
- AREL1: is active in, IBA | located in, IDA PMID:23479728
- SNRPE: located in, IDA PMID:18984161; TAS; IEA
- PPP3CC: located in, NAS PMID:22343722; NAS PMID:28126489; TAS
- APAF1: located in, IDA; TAS PMID:9267021; TAS; IEA
- MYO7A (myosin VIIA): located in, IDA PMID:15300860; IEA
- DDX41: is active in, IDA PMID:35613581 | located in, TAS
- NHERF4: located in, TAS PMID:11950846
- PIK3C2B: located in, IDA PMID:9830063; TAS; IEA
- SPRY2: located in, TAS; ISS (part of cardiocyte); IEA
- GNB5: located in, IDA PMID:10521509; TAS
- DGKA: located in, IDA PMID:2175712; IEA
- SRXN1: is active in, IBA | located in, IDA PMID:15448164
- PREX1 (phosphatidylinositol-3,4,5-trisphosphate dependent Rac exchange factor 1): located in, IDA; IDA PMID:11955434; TAS; IEA
- RARS1: located in, IDA; IDA PMID:19289464; TAS; IEA
- RRP1B: located in, HDA PMID:16780588
- MOAP1: located in, IDA PMID:19100260; IEA
- SYNPO (synaptopodin): located in, IDA; IDA PMID:30661770; IEA
- UBR1: is active in, IDA PMID:16311597 | located in, IDA; IEA
- GLI1: located in, IDA; IDA PMID:18559511; TAS
- RAB5A (RAB5A, member RAS oncogene family): located in, IDA PMID:23382462; TAS; IEA
- WDR81: located in, IDA; IDA PMID:26783301; IDA PMID:27126989; IEA
- WWC3: located in, IDA PMID:24682284; IEA
- ATXN3: located in, IDA PMID:24548080; TAS
- SARS1: is active in, IBA | located in, IDA; IDA PMID:34570399; IDA PMID:36041817; TAS; 1 more
- BAG3: is active in, IBA | located in, IDA; IDA PMID:10597216; TAS
- SGTA: located in, IDA PMID:23246001; TAS
- SNF8: located in, IDA; IDA PMID:17010938; TAS
- BICD1: is active in, IBA | located in, IDA PMID:12447383; TAS
- FAF1 (Fas associated factor 1): located in, IDA PMID:15596450
- RNF167: is active in, IDA PMID:32409562 | located in, IEA
- NFU1: located in, IDA; IDA PMID:12886008; IDA PMID:12915448; IEA
- FLCN: is active in, IBA | located in, IDA; IDA PMID:24081491; IDA PMID:24095279; IDA PMID:29848618; 2 more
- METTL18: located in, IDA PMID:33693809; IEA
- CIAPIN1: located in, IPI PMID:27519415
- CRYZ: is active in, IBA | located in, IDA; IDA PMID:17497241; IEA
- TCP1: located in, TAS PMID:1630491; TAS; IEA
- BEST1: located in, TAS PMID:17003041
- VPS35: located in, IDA PMID:11102511; TAS
- YBX1: located in, IDA; IDA PMID:19029303; TAS
- S100A7: located in, IDA; IDA PMID:12839573
- RAC2: located in, IDA (part of neutrophil) PMID:19625648; TAS
- CLC: located in, IDA PMID:17502455; IEA
- GSTT2B: located in, IDA; IDA PMID:1417752; TAS; IEA
- GBP1: located in, IDA (part of T cell) PMID:24337748; TAS; IEA
- PSMD6: located in, NAS PMID:12032076; TAS
- TTC7B: located in, IDA PMID:23229899; IEA
- CLIC4: located in, IDA PMID:10026142; IDA PMID:19776349
- HSPA1A: is active in, IBA | located in, IDA PMID:21231916; TAS
- GEMIN7: located in, IDA; IDA PMID:18984161; TAS
- INPP5B: is active in, IBA | located in, IDA; IDA PMID:7721860; IEA
- BARGIN: is active in, IBA | located in, IDA PMID:23223568; IEA
- BLNK: located in, IDA PMID:9697839; TAS
- CASP1: is active in, IDA PMID:20197547; IDA PMID:39333773; ISS (part of intestinal epithelial cell) | located in, IDA; TAS
- PDE3A: is active in, IBA | located in, TAS; IEA | part of, IDA PMID:35104454
- CDK5RAP1: is active in, IDA PMID:22422838; IBA
- SETD4: is active in, IBA | located in, IDA PMID:24738023; IEA
- RGP1: located in, IDA; IDA PMID:23091056; TAS; IEA
- TLE1: located in, IMP (existence overlaps negative regulation of anoikis) PMID:22952044
- FTCD (formimidoyltransferase cyclodeaminase): located in, IDA (part of hepatocyte) PMID:14697341; TAS; IEA
- ARFGAP3: located in, IDA; IDA PMID:11172815; TAS
- PI4K2B: located in, IDA; IDA PMID:12324459; TAS; IEA
- C16orf89: is active in, IBA | located in, IDA (part of epithelial cell; part of thyroid gland) PMID:20578903
- SULT1B1: located in, NAS PMID:9463486; TAS
- SLFN12: located in, IEA | part of, IDA PMID:35104454
- ZFP36: is active in, IBA | located in, IDA PMID:10751406; TAS; IEA
- SH3BGRL: is active in, IBA | located in, IDA; IDA PMID:34870550; IEA
- TSC1: located in, IDA; IDA PMID:10585443; IDA PMID:24529379; TAS; 1 more
- LYPLA2: is active in, IDA PMID:29362370; IBA | located in, IDA; TAS
- HNRNPC: located in, IDA PMID:16010978
- PRDX6: is active in, IBA | located in, IDA; NAS PMID:9497358; TAS
- RPL13: located in, IDA; IMP PMID:31630789; TAS
- P4HB: located in, IDA (part of bone marrow cell) PMID:24415753
- MAPK14: is active in, IDA PMID:7535770 | located in, IDA; TAS
- PABPC1: is active in, IBA | located in, IDA; IDA PMID:11051545; TAS
- PRMT5: is active in, IBA | located in, IDA; IDA PMID:18984161; IDA PMID:21081503; TAS
- TMCC1: located in, IMP PMID:24454821
- HSPA4L: is active in, IBA | located in, IDA PMID:21231916
- PRSS55: located in, IDA PMID:18844450; IEA
- ALDH7A1: located in, IDA; IDA PMID:20207735; IDA PMID:31492851; IEA
- WNK4: located in, ISS (part of brain; part of lens fiber); IEA
- FAS: located in, NAS PMID:7533181
- ELAC1: located in, IDA; IDA PMID:21593607; IEA
- RAF1: is active in, IBA | located in, IDA; IDA PMID:16009725; TAS
- RIC1: is active in, IBA | located in, IDA PMID:23091056; TAS; IEA
- GSK3B: is active in, IDA PMID:41741634; IBA | located in, TAS; IEA
- VPS13C: located in, IDA PMID:26942284
- GLMP: located in, IDA PMID:18021396
- DIS3L: located in, IDA; IDA PMID:20531386
- PAPSS1: is active in, IDA PMID:22242175 | located in, IDA PMID:22242175; TAS
- RNF146: located in, IDA; IDA PMID:15813938; TAS; IEA
- STEAP2: located in, IDA PMID:12095985
- DLC1: located in, IDA; IDA PMID:19158340; TAS
- PABPC5: is active in, IBA | located in, IDA PMID:23275553
- ARFIP1: located in, IDA PMID:9038142; IEA
- PPP3R1: located in, NAS PMID:22343722; NAS PMID:28126489; TAS; IEA
- SPTBN1: located in, IDA PMID:34211179; TAS; IEA
- EVI5 (ecotropic viral integration site 5): located in, IDA PMID:17562788
- BLVRA: is active in, IDA PMID:7929092; IDA PMID:8424666; IEA | located in, IDA; TAS; IEA
- TICAM2: located in, NAS PMID:36865541
- UNC13B: located in, IDA (part of kidney cell) PMID:10233166; IDA PMID:16138900; TAS
- CAMKK2: located in, IDA; IMP PMID:26103054; TAS
- GRK2: located in, IDA PMID:21983013; TAS
- TGM1: located in, IDA PMID:7629111; IDA PMID:8824274; TAS; IEA
- DRC9: is active in, IEA | located in, IDA
- CFTR: is active in, IBA | located in, IDA (part of type B pancreatic cell) PMID:24885604; TAS; IEA
- INTS9: located in, IDA PMID:39032490; IEA
- DDX3X: is active in, IDA PMID:28869602
- PKM: is active in, IEA | located in, IDA; NAS PMID:2813362; TAS
- IRAK1: located in, IDA; NAS PMID:36865541; TAS
- PTTG1: located in, IDA; IDA (part of T cell) PMID:9811450; TAS
- UBE2V1: located in, IDA PMID:16129784; TAS
- MVB12A: is active in, IBA | located in, IDA PMID:20654576
- PRTN3: located in, IDA (part of neutrophil) PMID:17712045; TAS
- JPT2: located in, IDA; IDA PMID:33758062
- XDH: is active in, IDA PMID:1619276; IEA | located in, TAS; IEA
- CHAC1: located in, IDA PMID:19109178; TAS; IEA
- PALD1: located in, IDA; IDA PMID:22354871; IEA
- PDCD2: located in, IDA PMID:33245768; IEA
- GLO1: located in, IDA; IDA PMID:20454679; TAS
- PIM1: located in, IDA; IDA PMID:16186805; TAS
- MDM2: is active in, IDA PMID:39307047 | located in, IDA; TAS
- PPP3CB: located in, IDA; NAS PMID:22343722; NAS PMID:28126489; TAS
- TLE6: located in, IDA PMID:16314515
- CMBL: located in, IDA PMID:23946449; TAS; IEA
- NT5C1A: is active in, IDA PMID:11133996; IBA | located in, IDA PMID:11133996; NAS PMID:11133996; TAS
- PAPSS2 (3'-phosphoadenosine 5'-phosphosulfate synthase 2): is active in, IDA PMID:22242175 | located in, IDA PMID:10657990; TAS
- PEX39: located in, IDA PMID:40739340; IEA
- USP8 (ubiquitin specific peptidase 8): is active in, IDA PMID:16520378; IBA | located in, IDA; IDA PMID:27444016; TAS; IEA
- TRAF1: is active in, IDA PMID:38995016 | located in, TAS
- PPP2CA: is active in, IDA PMID:39032490; IBA | located in, TAS PMID:11007961; TAS; IEA
- PEX6: is active in, IBA | located in, IDA; IDA PMID:16854980; TAS; IEA
- CIDEC: located in, IDA PMID:12429024; TAS
- ZBP1: located in, IDA PMID:17618271; TAS
- PDXP: is active in, IBA | located in, IDA PMID:15580268; IEA
- SNRPG: located in, IDA PMID:18984161; TAS; IEA
- PDZD11: located in, IDA PMID:12763866; TAS
- TPPP2: located in, IDA PMID:17105200; IEA
- HYCC1: located in, IDA; IDA PMID:26571211; IEA
- BNIPL: located in, IDA PMID:11741952
- NDOR1: is active in, IBA | located in, IDA PMID:16140270; IPI PMID:27519415; IEA
- FLAD1: is active in, IDA PMID:20060505; IEA | located in, IDA; IDA PMID:25954742; TAS; IEA
- SLC44A1: located in, IDA PMID:21185344
- RASEF: is active in, IBA | located in, IMP PMID:17448446
- AP4B1: located in, IDA PMID:10066790
- CNDP2: is active in, IDA PMID:12473676; IBA | located in, IDA; TAS; IEA
- FAM110A: located in, IDA; IDA PMID:34080749; IEA
- RMND5B: located in, IDA PMID:25793641; TAS; IEA
- NUDT11: is active in, IDA PMID:12121577 | located in, IDA; TAS
- ALDH1A1: is active in, IBA | located in, IDA; IDA PMID:12941160; TAS; IEA
- TBC1D8B: is active in, IBA | located in, IDA PMID:30661770; IEA
- PRKCD: located in, IDA; IDA PMID:10770950; IDA PMID:15774464; IDA PMID:17303575; 1 more
- ZNF598: located in, IDA PMID:28757607; TAS; IEA
- LARP4B: is active in, IBA | located in, IDA; IDA PMID:20573744; IEA
- GEMIN5: located in, IDA; IDA PMID:18984161; IDA PMID:19750007; IDA PMID:20513430; 1 more

Identifier: GO:0005829
Parent terms: is a cellular anatomical structure; part of cytoplasm
Child terms with annotated genes: phosphopyruvate hydratase complex (4); chaperonin-containing T-complex (11); hemoglobin complex (11); 6-phosphofructokinase complex (3); ribonucleoside-diphosphate reductase complex (3); guanylate cyclase complex, soluble (3); IkappaB kinase complex (8); cytosolic ribosome (122); cytosolic proteasome complex (5); TSC1-TSC2 complex (3); cytosolic aryl hydrocarbon receptor complex (1); apoptosome (3); 6-phosphofructo-2-kinase/fructose-2,6-biphosphatase complex (3); canonical inflammasome complex (17); ER membrane insertion complex (14); Las1 complex (1); ripoptosome (6); presynaptic cytosol (26); postsynaptic cytosol (27); mCRD-mediated mRNA stability complex (5); non-canonical inflammasome complex (1); sulfurtransferase complex (7); GLI-SUFU complex (3)
